Organism: Homo sapiens
Source: Harmonizome dataset GO Molecular Function Annotations 2025
Set type: molecular function
Association: gene-molecular function associations from curated gene annotations
Measurement: association by literature curation

Genes (9):
- SLC12A1 (solute carrier family 12 member 1)
- SLC12A2 (solute carrier family 12 member 2)
- SLC12A3 (solute carrier family 12 member 3)
- SLC12A4 (solute carrier family 12 member 4)
- SLC12A5 (solute carrier family 12 member 5)
- SLC12A6 (solute carrier family 12 member 6)
- SLC12A7 (solute carrier family 12 member 7)
- SLC12A8 (solute carrier family 12 member 8)
- SLC12A9 (solute carrier family 12 member 9)

Set: potassium:chloride symporter activity
Catalysis of the transfer of a solute or solutes from one side of a membrane to the other according to the reaction: K+(out) + Cl-(out) = K+(in) + Cl-(in). (Gene Ontology, GO_0015379)
Link: http://amigo.geneontology.org/amigo/term/GO:0015379
